Myxoid chondrosarcoma
Homo sapiens, DisGeNET, all sources

UMLS: C0334551
Class: Neoplastic Process

Score below 0.1, mostly text-mined (9):
CHN1, NR4A3, CD6, CDK2, CDKN2A, CDKN2B, EWSR1, PIM1, LONP1
